# ZNF18 (zinc finger protein 18)

Organism: Homo sapiens
Source: ChEA3 tissue library, other lower GI
Content: genes co-expressed with the factor in samples of this tissue

Co-expressed genes (300):
PHTF1, TRMT5, TAS2R14, ZNF75D, FASTKD2, FAM114A2, POGLUT1, BEND6, RSPRY1, NFYB, TCF12, FHIP2A, MTFR1, ZNF181, PRDM10, TADA1, BORA, TENT2, TRAPPC6B, DDX20, ZNF491, TSEN15, FEM1C, SMC6, ZNF41,
PABIR1, CDH12P2, PLEKHA8, CBR4, SLC35A5, RBM18, MINDY3, PDE6C, NUDT13, EED, RPRD1A, ZBTB11, ZFP3, UBA3, WDR75, WDR5B, PAXBP1, CRYZP1, WDR47, USPL1, ALG6, MARCHF7, MAPK8, ORMDL1, AZI2,
YTHDC2, ZNF248, RCOR3, GNPDA2, BTBD1, AC005517.3, AL592183.1, LYSMD3, DIMT1, DIS3, ZBTB1, ZNF84, PRKD3, TRIT1, SLC30A9, ZNF17, CNOT8, TRAPPC13, MAP3K7, RASA1, HDHD2, SS18, ASB7, CCNJ, ZW10,
ZNF441, RP11-192M23.1, RMP64, RPE, PRMT3, MFAP3, BIVM, ZFYVE9, CHUK, RP11-526D8.11, WWP1, BROX, KLHL9, ATF2, POLR2B, CHIC1, TMX3, ZNF112, WDR41, RNF138, TAF5, PPP4R1L, IGIP, SPTLC1, SIRT1,
INTS13, ZMYND11, DPY19L2P1, MSANTD2, MTMR6, GBE1, MAP4K3, CTD-2248H3.1, ZNF146, NEDD1, COG3, ATXN1, PLRG1, MANEA, SYNCRIP, KLHDC1, RNF146, AACSP1, TAS2R20, BPNT2, PCNX4, POT1, PCDHB12, TMEM106B, ZBTB33,
ZNF655, NR1D2, UBE2Q2, MYSM1, POLR2M, HCFC2, LECT2, AGK, SNX14, MFN1, RNF139, ZXDA, ZNF143, TRIM23, ZBTB26, VAMP7, MRPS30, TIGD7, RB1, ZFP28, ZNF624, LRRC40, OXR1, COG6, CALM2P2,
DCAF13, RIOK2, PDCD6IP, MARCHF5, RP11-219A15.1, PAIP1, ETV3, NFYA, ZSCAN26, ZNF510, ATG5, OSBPL9, GABPA, ETAA1, MSL2, NCBP1, SF3B1, ZC3H7A, SPART, MBTD1, E2F6, TNKS2, NUP54, DMTF1, WDR48,
ASB4, MAP4K5, SMAD4, KANSL1L, ATG4C, ZNF107, BMI1, ZHX1, CTC-493P15.2, ZMYM2, CACNA2D1, SLC35B3, C1GALT1C1, ZMPSTE24, TBCEL, ZNF25, RNF150, CHM, NAE1, CLOCK, PTEN, GLYAT, G2E3, CNOT6, SOS1,
TRIM33, RIC8B, USP45, SACM1L, SMARCAD1, NMD3, RP11-835E18.4, ZNF654, CGGBP1, ATAD1, SEPTIN2, KATNAL1, PHEX, PRPF39, INTS2, HAUS6, KIFAP3, RBM12, NFAT5, SCFD1, ABHD10, AFF4, PAN3, ZNF721, SUPT7L,
BCAS2, UBE3A, RGR, ZFP1, ZNF12, ZNF782, SMAD5, BBS10, WDR26, FAM8A1, OSBPL11, UBTD2, TOP2B, TPRXL, VPS54, ZNF354C, BICRAL, MICU3, FKTN, EPC2, GUF1, LPAL2, SLC66A3, ZFP62, LONRF1,
RBM45, LAMTOR3, MIS12, PGM3, CHML, TASOR, CPNE3, IPO11, PTAR1, UBXN2B, FAM76B, C2CD5, CAPN7, CLDND1, UBL3, DHX36, UBA5, CPSF6, SPATA31H1, FBXO11, TAS2R5, CEP95, LTN1, ZPBP2, ERGIC2,
RANBP6, RP11-407P18.1, ADAM22, SPIN1, SLAIN2, FAM13B, GGNBP1, ZKSCAN8, CLK4, ABCA11P, BNIP2, ZNF709, PIGK, C2orf42, ADAM17, TRPC1, TWF1, KRT17P7, RAB18, RBBP9, UBE4A, ALG10B, ASF1A, TIPRL, IMPACT
